Phenotype: decreased protein phosphorylation during cellular response to camptothecin
Species: Schizosaccharomyces pombe
Database: PomBase single-locus phenotype annotations
Description: A cellular process phenotype observed in the vegetative growth phase of the life cycle in which the phosphorylation of one or more specific proteins, or of specific protein sites, occurs to a lower extent than normal during a cellular response to camptothecin.
Identifier: FYPO:0004464
Synonyms: decreased protein phosphorylation during cellular response to camptothecin during vegetative growth; decreased protein phosphorylation during cellular response to CPT; reduced protein phosphorylation during cellular response to camptothecin
Parent terms: is a decreased protein phosphorylation during vegetative growth

Genes whose perturbation gives this phenotype (4):
- chk1 (protein kinase Chk1): chk1delta (deletion, Western blot assay) PMID:21095590
- crb2 (DNA repair protein): crb2delta (deletion, Western blot assay) PMID:21095590
- rad3 (ATR checkpoint kinase Rad3): rad3-D2249E (amino_acid_mutation, Not assayed or wild type, Western blot assay) PMID:21095590
- rad9 (checkpoint clamp complex protein Rad9): rad9-T227A (amino_acid_mutation, Not assayed or wild type, Western blot assay) PMID:21095590; rad9-S319A,S320A,T321A (amino_acid_mutation, Not assayed or wild type, Western blot assay) PMID:21095590; rad9-T225A (amino_acid_mutation, Not assayed or wild type, Western blot assay) PMID:15155581; 2 more
